# alcohol-related birth defects

Organism: Danio rerio
Source: Alliance of Genome Resources disease annotations
Evidence codes: IEA electronic annotation

A fetal alcohol spectrum disorder that results in damage to organs, bones, or muscles due to prenatal alcohol exposure.

Associated genes (4):
- arhgef10 (Rho guanine nucleotide exchange factor 10): implicated via orthology, IEA based on ARHGEF10 (Hsa)
- ank3b (ankyrin 3b): implicated via orthology, IEA based on ANK3 (Hsa)
- ank3a (ankyrin 3a): implicated via orthology, IEA based on ANK3 (Hsa)
- rps6ka1 (ribosomal protein S6 kinase a, polypeptide 1): implicated via orthology, IEA based on RPS6KA1 (Hsa)

Identifier: DOID:0050668
Synonyms: alcohol fetopathy; alcohol-related birth defect; ARBD
Parent terms: is a fetal alcohol spectrum disorder
